# GOCC_ENDOPLASMIC_RETICULUM_PROTEIN_CONTAINING_COMPLEX

Organism: Homo sapiens
Source: MSigDB 2026.2.Hs, GO cellular component

endoplasmic reticulum protein-containing complex

Members (135):
- SRPRB (SRP receptor subunit beta)
- TAP2 (transporter 2, ATP binding cassette subfamily B member)
- EMC2 (ER membrane protein complex subunit 2)
- GANAB (glucosidase II alpha subunit)
- SRP9 (signal recognition particle 9)
- GET1 (guided entry of tail-anchored proteins factor 1)
- PIGX (phosphatidylinositol glycan anchor biosynthesis class X)
- OS9 (OS9 endoplasmic reticulum lectin)
- PIGP (phosphatidylinositol glycan anchor biosynthesis class P)
- EMC3 (ER membrane protein complex subunit 3)
- MARCHF6 (membrane associated ring-CH-type finger 6)
- EMC10 (ER membrane protein complex subunit 10)
- OSTC (oligosaccharyltransferase complex non-catalytic subunit)
- FAF2 (Fas associated factor family member 2)
- HLA-A (major histocompatibility complex, class I, A)
- HSPA5 (heat shock protein family A (Hsp70) member 5)
- RINT1 (RAD50 interactor 1)
- DNAJB11 (DnaJ heat shock protein family (Hsp40) member B11)
- HM13 (histocompatibility minor 13)
- DPM2 (dolichyl-phosphate mannosyltransferase subunit 2, regulatory)
- HAS2 (hyaluronan synthase 2)
- HSP90B1 (heat shock protein 90 beta family member 1)
- ERLEC1 (endoplasmic reticulum lectin 1)
- HAS3 (hyaluronan synthase 3)
- UGT1A1 (UDP glucuronosyltransferase family 1 member A1)
- EMC4 (ER membrane protein complex subunit 4)
- SEC61B (SEC61 translocon subunit beta)
- SEC61G (SEC61 translocon subunit gamma)
- UGT3A1 (UDP glycosyltransferase family 3 member A1)
- POMT1 (protein O-mannosyltransferase 1)
- PIGS (phosphatidylinositol glycan anchor biosynthesis class S)
- SDF2L1 (stromal cell derived factor 2 like 1)
- DAD1 (defender against cell death 1)
- PPIB (peptidylprolyl isomerase B)
- MAP3K5 (mitogen-activated protein kinase kinase kinase 5)
- RNF139 (ring finger protein 139)
- TAPBP (TAP binding protein)
- MAGT1 (magnesium transporter 1)
- AFG2B (AAA ATPase AFG2B)
- CAMLG (calcium modulating ligand)
- PIGT (phosphatidylinositol glycan anchor biosynthesis class T)
- SCAP (SREBF chaperone)
- SYVN1 (synoviolin 1)
- KRTCAP2 (keratinocyte associated protein 2)
- TRAF2 (TNF receptor associated factor 2)
- EMC6 (ER membrane protein complex subunit 6)
- PIGQ (phosphatidylinositol glycan anchor biosynthesis class Q)
- P4HA3 (prolyl 4-hydroxylase subunit alpha 3)
- P4HA2 (prolyl 4-hydroxylase subunit alpha 2)
- EXT1 (exostosin glycosyltransferase 1)
- VCP (valosin containing protein)
- DDOST (dolichyl-diphosphooligosaccharide--protein glycosyltransferase non-catalytic subunit)
- RYR2 (ryanodine receptor 2)
- RPN1 (ribophorin I)
- OST4 (oligosaccharyltransferase complex subunit 4, non-catalytic)
- PIGH (phosphatidylinositol glycan anchor biosynthesis class H)
- SEC11C (SEC11 homolog C, signal peptidase complex subunit)
- SEC63 (SEC63 protein translocation regulator)
- SEL1L (SEL1L adaptor subunit of SYVN1 ubiquitin ligase)
- INSIG2 (insulin induced gene 2)
- ELOVL6 (ELOVL fatty acid elongase 6)
- ARL6IP1 (ARL6 interacting reticulophagy regulator 1)
- UGT3A2 (UDP glycosyltransferase family 3 member A2)
- TAP1 (transporter 1, ATP binding cassette subfamily B member)
- TMEM258 (transmembrane protein 258)
- PDIA6 (protein disulfide isomerase family A member 6)
- FAM8A1 (family with sequence similarity 8 member A1)
- AMFR (autocrine motility factor receptor)
- PIGA (phosphatidylinositol glycan anchor biosynthesis class A)
- SEC61A2 (SEC61 translocon subunit alpha 2)
- B2M (beta-2-microglobulin)
- FKBP1A (FKBP prolyl isomerase 1A)
- EMC7 (ER membrane protein complex subunit 7)
- EMC9 (ER membrane protein complex subunit 9)
- HYOU1 (hypoxia up-regulated 1)
- NBAS (NBAS subunit of NRZ tethering complex)
- MZB1 (marginal zone B and B1 cell specific protein)
- PIGK (phosphatidylinositol glycan anchor biosynthesis class K)
- SSR3 (signal sequence receptor subunit 3)
- DNAJC10 (DnaJ heat shock protein family (Hsp40) member C10)
- SPCS3 (signal peptidase complex subunit 3)
- EMC8 (ER membrane protein complex subunit 8)
- STT3A (STT3 oligosaccharyltransferase complex catalytic subunit A)
- SEC11B (SEC11 homolog B, signal peptidase complex subunit (pseudogene))
- ERN1 (endoplasmic reticulum to nucleus signaling 1)
- SSR2 (signal sequence receptor subunit 2)
- ERN2 (endoplasmic reticulum to nucleus signaling 2)
- HAS1 (hyaluronan synthase 1)
- MMGT1 (membrane magnesium transporter 1)
- INSIG1 (insulin induced gene 1)
- SREBF2 (sterol regulatory element binding transcription factor 2)
- HSD17B12 (hydroxysteroid 17-beta dehydrogenase 12)
- PDIA3 (protein disulfide isomerase family A member 3)
- UFD1 (ubiquitin recognition factor in ER associated degradation 1)
- RNF125 (ring finger protein 125)
- P4HB (prolyl 4-hydroxylase subunit beta)
- SPCS2 (signal peptidase complex subunit 2)
- PIGM (phosphatidylinositol glycan anchor biosynthesis class M)
- SSR4 (signal sequence receptor subunit 4)
- SSR1 (signal sequence receptor subunit 1)
- FAF1 (Fas associated factor 1)
- SRPRA (SRP receptor subunit alpha)
- POMT2 (protein O-mannosyltransferase 2)
- SREBF1 (sterol regulatory element binding transcription factor 1)
- ALG13 (ALG13 UDP-N-acetylglucosaminyltransferase subunit)
- SEC61A1 (SEC61 translocon subunit alpha 1)
- CALR (calreticulin)
- UBE2J1 (ubiquitin conjugating enzyme E2 J1)
- UBXN1 (UBX domain protein 1)
- SPCS1 (signal peptidase complex subunit 1)
- EMC1 (ER membrane protein complex subunit 1)
- P4HA1 (prolyl 4-hydroxylase subunit alpha 1)
- TUSC3 (tumor suppressor candidate 3)
- PIGC (phosphatidylinositol glycan anchor biosynthesis class C)
- STT3B (STT3 oligosaccharyltransferase complex catalytic subunit B)
- SELENOS (selenoprotein S)
- PIGY (phosphatidylinositol glycan anchor biosynthesis class Y)
- RPN2 (ribophorin II)
- TREX1 (three prime repair exonuclease 1)
- SEC11A (SEC11 homolog A, signal peptidase complex subunit)
- ALG14 (ALG14 UDP-N-acetylglucosaminyltransferase subunit)
- PRKCSH (PRKCSH beta subunit of glucosidase II)
- RYR1 (ryanodine receptor 1)
- NPLOC4 (NPL4 homolog, ubiquitin recognition factor)
- GET3 (guided entry of tail-anchored proteins factor 3, ATPase)
- TAPBPL (TAP binding protein like)
- DERL1 (derlin 1)
- EXT2 (exostosin glycosyltransferase 2)
- UBXN7 (UBX domain protein 7)
- HERPUD1 (homocysteine inducible ER protein with ubiquitin like domain 1)
- GPAA1 (glycosylphosphatidylinositol anchor attachment 1)
- RP9 (RP9 pre-mRNA splicing factor)
- PIGU (phosphatidylinositol glycan anchor biosynthesis class U)
- ZW10 (zw10 kinetochore protein)
- PLN (phospholamban)

Exact source: GO:0140534
